PFOCR Pathway Figure Associations 2024
Organism: Homo sapiens
Source: Harmonizome
Sets of genes/proteins extracted from pathway figures in research publications using optical character recognition, updated for 2024

PMC10506410__F3: BMP1, DDIT4, TSC2, VDR
  Vitamin D receptor deficiency may induce alopecia through the Ddit4/mTOR signaling pathway (Pathway Figure Optical Character Recognition, )
PMC10152377__F1: ELK1, GRB2, NF1
  Somatic Variants Activating Ras/Raf/Mitogen-Activated Protein Kinase (MAPK) Pathway Genes in Mesial Temporal Lobe Epilepsy (Pathway Figure Optical Character Recognition, )
PMC1434604__F1: GRB2, MTOR, PI3, PTEN
  Sites of action for reactive oxygen species in the regulation of the insulin signaling pathway (Pathway Figure Optical Character Recognition, )
PMC10144233__F1: CIT, CP, HMBS, MAL, UROD, UROS
  Heme b biosynthesis pathway (Pathway Figure Optical Character Recognition, )
PMC2939633__F1: ATM, ATR, BAX, CDC45
  Chk1 suppressed death pathways (Pathway Figure Optical Character Recognition, )
PMC2758485__F1: BBS4, CTNNB1, SEA, VANGL2, WNT11
  Wnt/PCP signaling and its effects on organogenesis (Pathway Figure Optical Character Recognition, )
PMC11351413__F2: ADA, ADK, PURA, PURB
  Biosynthetic pathway of cordycepin (Pathway Figure Optical Character Recognition, )
PMC2607114__F1: CAST, LYN, SRC, TF, TFPI
  TFPI anti-coagulant and anti-inflammatory activities (Pathway Figure Optical Character Recognition, )
PMC1317640__F9: PDGFA, PDGFRA, RHO
  GA12-mediated activation of PDGFRA signaling pathway (Pathway Figure Optical Character Recognition, )
PMC1774677__F1: STAT1, STAT3, STAT4
  Diagrammatic indication of the cytokines, transcription factors, and signalling molecules which polarise virgin CD4 cells into T helper cell type I cells (Pathway Figure Optical Character Recognition, )
PMC2080843__F5: BAX, CASP3, CASP8, CASP9
  Simulation of the Apoptosis pathway under FasL stimulation (black starred line), bacterial only (red circled line) and both (blue triangled line) (Pathway Figure Optical Character Recognition, )
PMC10369979__F1: CGAS, IRF3, NPS
  An oligonucleotide-based cGAS agonist for cancer immunotherapy (Pathway Figure Optical Character Recognition, )
PMC2654747__F2: DIO1, DIO2, DIO3
  Summary of enzyme-catalyzed thyronamine deiodinase reactions (Pathway Figure Optical Character Recognition, )
PMC2242712__F1: AR, ARSA, ARSB, ARSD, C2
  Phenolic lipid synthesis in A (Pathway Figure Optical Character Recognition, )
PMC2777795__F2: BMAL1, CLOCK, NAMPT, SIRT1
  Negative-feedback loop linking NAD+/SIRT1 with the Clock network (Pathway Figure Optical Character Recognition, )
PMC2574996__F15: ATM, CS
  Our difficulty in suppressing epimerization at the bis-benzylic stereocenter bearing the ester in the azide displacement led us to pursue an alternate route to amurensinine via intermediates with attenuated acidity at the bis-benzylic carbon () (Pathway Figure Optical Character Recognition, )
PMC10912430__F6: ATG4B, FUNDC1, NIPSNAP1, NLRX1, TXNIP, ULK1
  Signaling pathways that may be triggered by cellular autophagy during intestinal I/R (Pathway Figure Optical Character Recognition, )
PMC11039944__F2: AFP, CD44, CXCR4, EPCAM
  Alpha-fetoprotein in the tumor microenvironment of hepatocellular carcinoma (Pathway Figure Optical Character Recognition, )
PMC2840262__F2: BAG1, BAG3, HDAC6, NBR1
  Autophagy and the Ubiquitin-Proteasome System in Cardiac Dysfunction (Pathway Figure Optical Character Recognition, )
PMC2533092__F1: CDS1, GPT2, PC
  Metabolic pathways for the synthesis of phospholipids and neutral lipid classes in S (Pathway Figure Optical Character Recognition, )
PMC11049885__F6: EBP, FDX2, SC5D, SREBF2
  Key IRs significantly affecting ecdysone synthesis (Pathway Figure Optical Character Recognition, )
PMC2254980__F4: ELOVL6, FAS, TG
  Contribution of de novo fatty acid synthesis to hepatic steatosis and insulin resistance: lessons from genetically engineered mice (Pathway Figure Optical Character Recognition, )
PMC2681266__F1: EGFR, LTB, RELA
  NFKB activation in cancer (Pathway Figure Optical Character Recognition, )
PMC3033586__F2: APC, CCND1, CD44, CTNNB1, LGR5
  Wnt pathway and its regulation of Beta-catenin in stem cells and cancer (Pathway Figure Optical Character Recognition, )
PMC10093344__F1: AIM2, CASP1, CGAS, GSDMD, IRF3, TNF
  Innate immune signaling pathway that recognizes cytosolic DNA in tumor-infiltrating dendritic cells (TIDCs) (Pathway Figure Optical Character Recognition, )
PMC11076734__F4: PIN1, PIN4, SOS2
  PINs-mediated auxin transport regulation during salt stress (Pathway Figure Optical Character Recognition, )
PMC2634254__F4: BMP4, CCND1, CTNNB1, FGF10, SFRP5
  Upstream regulators and downstream targets of Beta-catenin during embryonic liver development (Pathway Figure Optical Character Recognition, )
PMC2673958__F1: APC, CDC42, RHO
  Role of Adenomatous Polyposis Coli (APC) and Microtubules in Directional Cell Migration and Neuronal Polarization (Pathway Figure Optical Character Recognition, )
PMC11004261__F4: MDM2, MYCN, XIAP
  Revolutionizing pediatric neuroblastoma treatment: unraveling new molecular targets for precision interventions (Pathway Figure Optical Character Recognition, )
PMC10244118__F8: ABCB1, ABCC1, AXIN2, CTNNB1, LY6D
  Ly6D facilitates chemoresistance in laryngeal squamous cell carcinoma through miR-509/Beta-catenin signaling pathway (Pathway Figure Optical Character Recognition, )
